Organism: Schizosaccharomyces pombe
Source: Gene Ontology annotations
Aspect: cellular component
Evidence codes: IDA direct assay

Genes annotated directly (1):
- dlc1 (dynein light chain Dlc1): is active in, IDA PMID:11907273

GO term: horsetail-astral microtubule array
An array of astral microtubules that emanates from the spindle pole body during meiosis and facilitates horsetail nuclear movement.
Identifier: GO:0032117
Synonyms: HAA
Parent terms: is a aster; part of cortical microtubule cytoskeleton
